Disease: salt and pepper syndrome
Species: Danio rerio
Database: Alliance of Genome Resources disease annotations
Description: A syndrome characterized by severe intellectual disability, epilepsy, scoliosis, choreoathetosis, dysmorphic facial features and altered dermal pigmentation that has material basis in homozygous or compound heterozygous mutation in the SIAT9 gene on chromosome 2p11.2.
Identifier: DOID:0060470
Synonyms: Amish infantile epilepsy syndrome; GM3 Synthase Deficiency; INFANTILE EPILEPSY SYNDROME; infantile-onset symptomatic epilepsy syndrome; salt & pepper syndrome; SALT AND PEPPER DEVELOPMENTAL REGRESSION SYNDROME
Parent terms: is a autosomal recessive disease; is a epilepsy; is a syndrome
Evidence codes: IEA electronic annotation

Associated genes (1):
- st3gal5 (ST3 beta-galactoside alpha-2,3-sialyltransferase 5): implicated via orthology, IEA based on ST3GAL5 (Hsa)
